# esophageal carcinoma

Organism: Drosophila melanogaster
Source: Alliance of Genome Resources disease annotations
Evidence codes: IEA electronic annotation

A esophageal cancer that has material basis in abnormally proliferating cells derives from epithelial cells.

Associated genes (5):
- JhI-21 (Juvenile hormone Inducible-21): marker via orthology, IEA based on SLC7A5 (Hsa)
- HtrA2 (HTRA2-related serine protease): marker via orthology, IEA based on HTRA1 (Hsa)
- hop (hopscotch): implicated via orthology, IEA based on JAK2 (Hsa)
- Akt (Akt kinase): implicated via orthology, IEA based on AKT1 (Hsa)
- mnd (minidiscs): marker via orthology, IEA based on SLC7A5 (Hsa)

Further genes annotated to more specific terms (114):
Cyp49a1, run, agt, Hr96, Axn, nAChRalpha3, Gpxl, Cyp4ad1, Mmp2, gbb, smo, RunxA, XRCC1, p53, Cyp12e1, nAChRalpha5, Cyp12d1-d, Egfr, Jra, E5, FoxP, spo, CG17684, Sod2, kar,
Wwox, Gcn5, E(z), Pc, Eaat1, Mlh1, Cyp301a1, Kdm4B, CG33178, CAH7, fra, Kdm4A, spok, WDR79, Antp, Diap1, ems, Abl, nAChRalpha1, Calr, Mgstl, Psi, Kdm5, St1, spel1,
nAChRalpha4, CG4332, cora, Cdc5, CAH16, CAH5, Utx, Prosbeta1, CG45002, Cyp12c1, osa, CG33177, fkh, CG15365, Cyp12b2, Psc, Cyp12a4, CAH4, CAH9, St3, Odc2, Cyp312a1, Lpt, G9a, Cyp12d1-p,
Cyp12a5, trr, Ephrin, FER, CtsB, ptc, GstT3, spen, CG7497, tefu, raskol, nAChRalpha6, rictor, CAH6, btl, lz, emb, Diap2, CG11034, Pa1, ome, GstT2, Tet, nAChRbeta2, Pvr,
htl, Odc1, RunxB, nAChRalpha7, Atg6, kug, GstT4, Nos, upSET, GstT1, Eph, Ercc1, nAChRbeta1, exd

Identifier: DOID:1107
Synonyms: cancer of esophagus; cancer of oesophagus; carcinoma of esophagus; carcinoma of oesophagus; esophageal carcinoma, somatic
Parent terms: is a carcinoma; is a esophageal cancer
Child terms with annotated genes: esophagus squamous cell carcinoma (98); esophagus adenocarcinoma (38)
